Organism: Homo sapiens
Source: Harmonizome dataset GeneRIF Biological Term Annotations
Set type: biological term
Association: gene-biological term associations from literature-supported statements describing functions of genes
Measurement: association by literature curation

Genes (407):
EIF5A2, F9, KRAS, COMT, DNM2, FOLR1, REN, PITX2, HLA-DRB1, FMR1, HDAC3, F7, HLA-B, MTHFR, WFS1, APP, MSH2, CHI3L1, LTBP2, TSPO, IFNG, ERBB2, HGF, MLH1, VIP,
CNR1, PARP1, CAV3, IL15RA, ENPP1, ETV6, ERCC1, WWC1, VKORC1, TP73, IL2, INS, APOB, ABCC1, HDAC5, SOD1, XRCC1, TET2, ABCA4, XPC, GHR, BEST1, ABL1, STK11, NOS3,
ATXN2, PPARG, CHGA, IL23A, IL7, NELFE, NPPB, TERC, GSTP1, IFNL3, F5, WFDC2, CHRNA5, GIP, F12, TRPC4AP, DOK7, AQP4, FADS1, NPY, CYP3A5, BMPR1B, IDS, MIF, RET,
CD24, BRAF, NGFR, ECE1, VDR, F11, KIT, ETS1, DICER1, RGS4, IL18, GLUD2, MIR196A2, KL, TG, BDNF, CCL17, HLA-C, TLR1, FBLN5, SIRT1, GCH1, MMP1, COL1A1, SLC6A3,
HNF1B, IDH1, IL1B, KMT2A, MICA, CYP1A1, PKD1, APOA1, SPARC, HTT, MBL2, CRYGS, CDH2, ERCC2, PAEP, B2M, PARK7, MCPH1, PROC, IL12B, TF, HLA-DQA1, CKB, FGF21, EGFR,
UGT1A4, VWF, TLR6, FADS2, PRKAR1A, SLC6A4, DRD4, ABCB1, RUNX1, CPB2, TNC, NPC1, VHL, CXCL12, TIMP1, CDX2, COL4A1, CDKAL1, CNR2, MPO, CHIT1, VEGFA, XPO1, MSTN, CYP2A6,
PTTG1, BST2, CBS, IL12A, NRL, BMPR2, MS4A1, NRG1, UCHL1, FLT3, GLA, FCGR3A, SELL, ABCC2, ATP1A3, CD1B, OPRM1, SPP1, HBA1, TRMT2A, MUTYH, ICAM1, PSMD9, LACRT, ITGA2B,
F2, FLG, SDHB, TNFRSF8, IL10RB, HDAC2, KCNQ1, PSEN1, SMARCAL1, GPT, PTGDS, PRPH2, CYP1B1, TNF, CDK5, GP1BA, AS3MT, CHEK2, BRCA1, HRAS, MC4R, ADRA2B, ASPM, TLR4, MYOG,
CCND1, ADRB3, IL6R, JAK2, CHMP2B, USP40, IL10RA, IL1A, USP24, GUCA1A, HGD, CLN8, MYBPC3, CCL5, HNF1A, CYP2D6, CST3, NR4A2, CPLX2, GFAP, HLA-DPB1, ABCC8, NME1, FGF23, PROS1,
HLA-F, EPO, S100B, PTH, CYP2B6, RNASE2, TLR3, NOD1, LCT, CCN2, AR, MECP2, HLA-DQB1, LRRK2, CFTR, MYC, IL1RN, MYO7A, ADIPOQ, ADM, GJB2, MDM2, DRD2, THBD, KDR,
PRDX2, TP63, TK2, GNB3, TIMP2, VCAM1, HLA-G, SUFU, NF1, CCR2, DTNBP1, PLA2G7, NFKBIA, PBRM1, CYBA, ERAP2, TOX3, NTRK2, CRP, ITGB3, FGB, TP53, ERAP1, SCARB1, CHRNA4,
CCL22, MKI67, CGA, CDC20, CHM, NUMB, BAP1, CYP3A4, CYP11A1, HMOX1, APC, LCN2, TPH2, CAT, IL13, ID1, DLEC1, FXN, ABCG8, MMP3, CD44, CYP2E1, BCR, NCAM1, ADRB2,
SCN5A, ACAN, PRNP, MAPT, BCL2, CMAHP, TTR, EZR, FASLG, CD226, POLG, ESR1, SERPINA1, CXCL9, PKD2, VPS13B, KCNJ11, ADA, FSHR, TRG, IL6, IGH, NPPA, SREBF1, CCL27,
INVS, PABPN1, MUC16, CPA4, NPHP3, CTLA4, IL5, LHCGR, HNF4A, GLUD1, TFF1, PRKN, VCP, MMP9, CX3CR1, TSHB, NME2, GCK, ACE, DEFB4A, CLU, C3, CXCL10, CDKN2A, GSTO2,
FEN1, RBP4, BCHE, NLRP3, ACKR1, DMPK, ATG7, AGER, COMP, CHGB, PDE4D, LPL, CXCL13, KLK3, HIF1A, CPT1A, MECOM, SLC8A1, G6PD, ARX, PIK3CA, NOD2, CANT1, PRDM16, CETP,
GCG, LEP, HHEX, GSTM1, SOX9, KCNH2, SNCA, OGG1, GHSR, SERPINE1, ALDH5A1, SOD2, HSD11B1, BRCA2, AVEN, IL10, MAPKAPK2, NCOA3, AMH, APBB1, TSLP, WT1, FTO, NR3C1, IGF1,
PON1, GSTT1, GATA1, TGFB1, TLR2, APOE, WNT16

Gene set: years
